Term: artery
Species: Homo sapiens
Database: TISSUES (Jensen lab), knowledge channel; confidence from 1 to 5
Description: Any of the tubular branching muscular- and elastic-walled vessels that carry blood from the heart through the body.
Identifier: BTO:0000573
Parent terms: is a blood vessel
Child terms with annotated genes: arterial smooth muscle (5); aorta (124); coronary artery (39); pulmonary artery (8); umbilical artery (3); femoral artery (1)
Aspect: BrendaTissueOBO

Genes annotated directly: confidence 4, UniProtKB-RC (177):
A2M, ABHD18, ADH1B, AEBP1, AGER, AKT1S1, ANGPT4, ANGPTL4, ANP32E, ANTXR2, APBB2, ARHGAP17, ARMCX1, ARNT, ATP13A3, ATP6AP2, C1GALT1C1, C1QTNF3, CALD1, CCL18, CCL23, CCN2, CD320, CDCA8, CDH13,
CDK5RAP3, CLCN2, CLCN3, CLCN5, CLCN6, CNN1, COG6, COMMD6, COPB1, COQ5, CRISPLD1, CSRP2, CSTF2T, CTHRC1, CTNNBL1, CYP4X1, DCBLD2, DENND1A, DIMT1, DNAJB6, DNAJC13, DPP8, DROSHA, DYNC1LI1, EGLN1,
EGLN3, EIF2A, EIF3K, EIF3L, EIF3M, ELP5, ENOPH1, ENSA, EXO5, FBN2, FGF5, FKBP5, FLNB, FN1, GFM2, GLB1L2, GLT8D1, GNPDA2, GPBP1, GRHPR, GSTM1, HHIP, HILPDA, HM13, INPP5F,
INTS4, ITGA11, ITGAV, KCNMA1, KCNMB1, KCTD10, KLHDC1, LAS1L, LIN37, LRP10, LTAP1, MCAM, MCCC1, MCOLN1, MED6, MINDY3, MMP10, MORF4L1, MRPL1, MS4A6A, MSTO1, MXD3, MYEF2, MYL6, MYL9,
NFXL1, NME6, NOB1, NOTCH1, NOX4, NSUN3, ORMDL2, OSTF1, PARP6, PDGFD, PDSS1, PDZD11, PGAP6, PGM2, PGR, PHF10, PHLDB2, PLCD1, PLEKHA8, PLOD2, POGK, POGLUT2, PPP1R14A, PPP4R3A, PROM1,
PSMC6, PTGIS, PTPRG, PUM1, RANBP1, RIPK3, RPA1, RPL5, RUVBL1, SAMD1, SAMD9, SCPEP1, SEC23IP, SECISBP2L, SHROOM3, SLC14A1, SLC40A1, SMAD7, SMOC2, SPOP, SPRY4, SPTAN1, SSBP3-AS1, SSR2, STOML1,
SUMO3, TAGLN, TBC1D8B, TCEAL3, TCEANC, TCERG1, TCTN1, TDRKH, THBS1, TJP2, TRMT1L, TRPV4, TSC2, TSC22D3, TWF2, TWSG1, UNC50, USP16, VCAN, VIM, VIRMA, VKORC1, WDR41, XRCC5, YIPF5,
ZC3H15, ZNF419
